Disease: Congenital malrotation of intestine
Species: Homo sapiens
Database: DisGeNET, all sources
UMLS: C0221210
Class: Congenital Abnormality

Score 0.1 to 0.3 (73):
FOXF1 ACTA2 ACTG2 ARVCF MYRF CENPF CHRM3 COMT DHCR7 DHCR24 EYA1 FBN2 GPC4 FGFR2 FLI1 FLNA GATA6 GPC3 GP1BB HNRNPU ISL1 LBR LRP2 KMT2A MYH11
MYLK NOTCH2 RAD21 RARB RREB1 SIX1 SMO TBX1 HIRA UFD1 KDM6A KAT6A KMT2D HMGA2 SMC1A TP63 PIGQ SMC3 SEC24C WASHC5 MED12 ZFPM2 PIGN LEMD3 LMOD1
NIPBL NPHP3 CCDC22 BCOR MKS1 SETD5 HDAC8 KLHL7 CFC1 SALL4 TTC7A ARID1B PORCN CLMP UBE3B TICRR CHST14 MMP21 AMER1 ASXL1 JMJD1C RFX6 KIF7

Score below 0.1, mostly text-mined (4):
TEF, TGFB1, YES1, HDAC3
